Organism: Homo sapiens
Source: Enrichr library ProteomicsDB 2020
Set type: proteins with high abundance in a cell line or tissue by mass spectrometry
Resource: https://www.proteomicsdb.org/

Genes (154):
ADAT1, AHDC1, AKT3, ALDH1A3, AMACR, ANXA1, ARHGAP39, ARHGEF11, BANF1, BARD1, BCOR, BLTP3A, BSCL2, BTF3L4, C1QBP, CA5B, CABP7, CADM4, CAPNS1, CAPS, CASZ1, CBFA2T2, CDK2AP1, CHCHD4, CLMN,
COL4A2, CSPG4, CSPP1, DAP, DERL2, DNAJC6, DPY30, DYNLL1, EHBP1, EIF4EBP1, ELOVL1, EPC1, ERO1B, EVI5, FAAP100, FARP1, FBXO11, FCER1G, FLRT3, FMNL3, FRMD6, GEMIN7, GNAO1, GNAS, GSK3B,
GTF2IRD1, H1-4, H2BC26, HAPLN1, HDGF, HMGA1, HPCAL1, HSBP1, IFT81, IL13RA2, INPP5F, IRS2, ITGB8, KCNN4, KDM6A, KHDRBS1, LARP6, LATS1, LMNA, LMTK2, LOXL4, LYST, MAGEA4, MAGOH, MANSC1,
MED25, MELTF, MOCOS, MT2A, MTAP, NAF1, NDEL1, NES, OSBPL10, PABPN1, PDE1C, PHC2, PHF12, PHF21A, PITPNC1, PLOD3, PLXNA2, POGK, POLI, PPT2, PRAF2, PRKCSH, PRKD1, PXN, PYGB,
QDPR, RBMX, REST, RGL2, RNF5, RPLP0, RPLP1, RPLP2, RPS5, S100A1, S100B, SDF2, SEC61G, SENP6, SENP8, SERBP1, SH3BGRL3, SH3PXD2A, SIK2, SLC20A1, SLC26A2, SLC35F3, SNX14, SOD3, SOX10,
SPATS2L, SPRY4, SREBF2, STARD13, STOML2, STRA6, SVIL, SYNM, TBL1X, TBX3, TCEAL3, TCF7L2, THEM4, TNRC18, TNRC6C, TOMM6, TOMM7, TPCN1, TRERF1, TSEN15, TTC21B, TUBB3, TUBB4A, UBQLN1, UQCRFS1,
USP40, VIM, ZBTB2, ZNF316

Gene list: Melanoma A-375 BTO:0002806 3hrs 50cm 300to1650 Rep2
